Organism: Homo sapiens
Source: ChEA3 tissue library, prostate
Content: genes co-expressed with the factor in samples of this tissue

Co-expressed genes (300):
VRK2 MYO1B DDX18 USP38 FBXO30 TAF1B RAB1A CDV3 PLCXD2 SGMS2 SERTAD2 PPP4R4 OTUD4 TRMT11 UTP25 PSMD14 TGS1 SOWAHC RASA2 KCTD9 GPAT3 PDCD10 TTC27 CAB39 RBM27
WDR36 PTBP3 MIMS1 PPTC7 COQ10B RP11-62J1.3 KPNA4 MEMO1 WDR43 CD55 RNGTT AGFG1 MOB1A UTP15 SLC30A6 ITGA2 NCKAP1 NOC3L SRFBP1 PNO1 YES1 GPD2 CDYL ACTR2 GCLM
CASP3 GNA13 PIK3CA WAPL THAP2 WDR75 RMP64 SLK SLC9C1 NIP7 RPL7P25 PIGF CCNYL1 TAF4B TANK VPS4B SPAST IL13RA2 ZXDB IFNA20P GORAB OSBPL11 PITPNB ABHD17B DPH3
PSMD1 MTIF2 UTP20 PAPOLG CRIPT NUP50 SACK1B ATL2 FGD6 KCMF1 FRS2 RBBP8 CEBPZ GTF3C3 CDK7 SMCO2 KIF2A IFIT5 NCK1 RAP2B RRAS2 PMAIP1 ATF2 STAM GNPDA2
ARSJ MPHOSPH10 ARL6IP6 ANAPC10 ITCH DUSP12 BMAL2 MED13 UBE2D3 NOL10 ITGB1P1 RAB22A HBEGF GNG12 HEATR1 MED21 SEC24B NUP35 ITGA6 ARMC8 FAM3C IFNE SERPINB2 OXSR1 UNC50
SENP1 VCPIP1 TBC1D23 ZNF165 TAF1A SELENOI C3orf52 ATP13A3 DDX47 LSM6 PRKCI SERPINB8 RP11-526D8.11 ZCCHC7 EXOC8 MTRF1L FCHO2 NIFK PALB2 EID3 RB1 RPS2P44 IBTK ANAPC1 NUP153
SETD9 CLINT1 RAB28 PSMC1 NMD3 STAM2 LGALSL CHUK PANX1 WASL DYNLT3 B3GNT2 LIPM UTP3 RIOK3 CWC22 TBP ZC3H15 DCAF17 TXNDC9 MED14 ATG5 SNRNP27 ELK3 MAPK6P3
ASF1A LYST MET TIFA PI4K2B RLIG1 PUM3 MCUB IFIH1 SESTD1 MAIP1 BTG3 EDN1 METAP1 ZNF281 NIPA2 NIF3L1 LRP8 LIG4 TMPPE USO1 CUL3 MREG CLIP4 SLC30A1
ACP1 NUDCD1 GCSAM CCDC6 HRH1 VCPKMT IL1R2 TGDS RARS2 AP4E1 METTL4 NOL7 NOP56P3 HIGD1A STK17A SREK1IP1 CYCS PRMT3 CAMSAP2 LARP1B RPL31P20 TRIP12 DSG2 ACTR3 TVP23B
MRPS10 RHOA PSMA3 DHRS9 NIPAL1 PIBF1 GALNT5 TMOD3 OSBPL3 DIMT1 KLF5 NOAZFP RCOR1 NKRF SOCS6 CLDN1 FAM169A SNX16 S100A10 AC013444.1 PRPS1P2 TNFRSF21 SLC38A2 GPBP1 GAPDHP49
RNF13 RP11-640B6.1 DHX15 YWHAZ CBFB PUS7 BMP2K RP11-624D20.1 SGPP2 PLS1 ZBTB2 MOB4 UGDH GSKIP IL1RN PDCL3 MRPS30 PAPOLA YME1L1 DUS4L CSTF3 ZSCAN12P1 SRSF3 PTPN12 RAP2C
ABHD5 MARCHF7 RP11-385D13.1 FAM89A TP53BP2 ZSWIM6 ITGAV C1D ABCE1 WDSUB1 RP11-15J10.1 SYF2P2 KPNA3 CEP20 NEDD1 SEPTIN7P1 SRBD1 NFKB1 RAD51AP2 MTRR OXNAD1 TM2D2 PDCD6IP STAG1 DAPP1

Transcription factor: FOXN2 (forkhead box N2)
